Set: LHX4 human tf ARCHS4 coexpression
Species: Homo sapiens
Database: Enrichr library ARCHS4 TFs Coexp
Set type: genes whose expression correlates most with the named gene across public RNA-seq samples
Resource: http://amp.pharm.mssm.edu/archs4

Genes (299):
TRRAP, PRRC2A, SRRT, ZNF664, UBR4, SYNCRIP, UBTF, TRIM17, TAOK1, RCC2, BIRC6, KDM5C, IPO7, MDC1, IPO5, SERBP1, RBM12, NECAP1P2, CHD8, GTF2IP20, SMC4, DDX11, AEN, SRRM2, SMG6,
SEC16A, RALGAPB, SPEN, ILF3, LARP1, LENG8, HELZ, ARHGAP35, HOXC4, CHAF1A, GTF3C1, CDC6, FANCI, SLC38A1, ZKSCAN8, SERTAD2, MTOR, PIP5K1A, MACF1, CCDC85C, SUPT6H, NUFIP2, PDPK2P, NUP210, RP11-250H24.2,
KPNB1, RPRD2, SMG7, RBM12B, POLR1A, RP11-384K6.6, TCF20, PPRC1, RRP1B, XPOT, HOXC11, CREBBP, FOXM1, PDXDC1, ICE1, TASOR2, ANAPC1, HECTD4, TYRO3P, MGA, TICRR, HNRNPU, PFN1P2, TSR1, TCOF1,
U2AF2, ORC1, YEATS2, MCM3AP, POLE, SFSWAP, KMT2D, CNOT1, ASH1L, WNK1, TMPO, SLC7A6, NBPF1, SETD1A, RP11-274B21.2, DICER1, RAD54L, NEURL4, NOLC1, SP1, LRRC37A4P, OGG1, STK35, SETX, SMC1A,
ZBTB12, NR2C2, PTBP1, ENOSF1, POLA1, PRKDC, RECQL4, FUS, NFAT5, C5orf22, URB1, FUBP1, ACACA, NUP133, FAM229A, PRR14L, HCFC1, CNOT3, SNRNP200, ACIN1, MED13, EIF4G1, INTS3, RBM33, RLIM,
KMT2B, MYBBP1A, IRS4, EXO1, KHSRP, CDC25A, CBX2, GTF2IP12, DNHD1, BTAF1, PRRC2B, IARS1, DDX3X, RP11-493E3.1, IGF2BP1, SMG1P1, ZNF646, BRIP1, AGO2, ASXL2, BLTP2, HAPSTR1, CDK12, BRD9, HOXC6,
ARHGAP11B, RP6-24A23.6, HEATR1, NUP188, USP36, ZNF609, EME2, MED12, KHDC4, ZNF207, AHCTF1, RCC1, DHX37, SFPQ, EP400, NUP153, KDM3B, POM121C, RFWD3, MCM3, RAD18, NUCKS1, RP11-474L11.5, MED13L, CEP192,
TTF2, KANSL1, DIDO1, NUP205, TPR, TRAPPC10, PDCD11, AC009336.19, ZNF407, MEOX2, BRD2, XPO5, TIMELESS, HUWE1, SRSF1, ALMS1, IQGAP3, SLC7A1, PLCG1, KMT2A, DHX9, EP300, CREBZF, YLPM1, NCR3LG1,
HOXD10, ESPL1, TNPO1, RP11-814E24.3, HOXC13, TUBB8P1, DDX42, KLHL15, CHD4, HTT, PPP1R15B, SLFNL1, MKI67, ATXN2L, NSD2, SRCAP, RNF169, MYO19, HNRNPUL1, RP11-456N14.6, USP24, ZMYM4, CENPO, CEP350, ACKR5,
CCNT1, DDX17, DUS1L, DROSHA, LRBA, ANKRD52, SMG1, MYSM1, CAD, URB2, CKAP5, NCBP1, INCENP, G3BP1, SMG5, AC002056.3, HNRNPA0, NEMP1, TARS1, HASPIN, ZNF217, CCAR2, QSER1, AMER1, MCM4,
SETD5, SRSF10, PAICS, UBP1, GSE1, RANBP2, QSOX2, NSD1, DDX39B, TOPBP1, UBR5, GCN1, MTRNR2L8, LRP6, SRF, DDX21, NOP14, SF1, BCOR, UBAP2L, OGT, RPTOR, SCAF4, MYH10, PRPF8,
RP11-124L9.2, SMARCC1, TET3, PAXIP1, RP11-274J7.3, EIF4B, FANCA, HNRNPA3, SF3B3, GATAD2B, BAZ2A, CHML, NCAPG2, CBS, PRRC2C, CICP14, ASXL1, MTA1, CPSF7, SMCR8, HOXD11, POM121, POGZ, USP32
